DISEASE OF ANATOMICAL ENTITY (part 3 of 3)
Homo sapiens, Enrichr library Jensen DISEASES Experimental 2025

Set type: genes associated with a disease
Resource: http://diseases.jensenlab.org/

Genes, continued:
PSAP PSCA PSD PSD3 PSD4 PSIP1 PSKH1 PSMA3 PSMA4 PSMA6 PSMB10 PSMB3 PSMB5 PSMB6 PSMB7 PSMB8 PSMB9 PSMC2 PSMC3 PSMC3IP PSMC4 PSMD1 PSMD13 PSMD3 PSMD4
PSMD5 PSMD6 PSME1 PSME2 PSMG1 PSMG2 PSMG4 PSORS1C1 PSORS1C2 PSPH PSRC1 PSTPIP1 PSTPIP2 PTBP1 PTCD2 PTCH1 PTDSS1 PTDSS2 PTEN PTGER1 PTGER4 PTGES PTGES3 PTGES3L PTGES3L-AARSD1
PTGIR PTGR1 PTGS2 PTH1R PTHLH PTK2 PTK2B PTK6 PTMA PTMS PTPDC1 PTPMT1 PTPN1 PTPN11 PTPN12 PTPN14 PTPN2 PTPN22 PTPN3 PTPN4 PTPN7 PTPRC PTPRD PTPRG PTPRJ
PTPRK PTPRO PTPRR PTPRS PTPRT PTPRZ1 PTRH1 PTRH2 PTRHD1 PTTG1 PTX4 PUM1 PURB PURG PUS10 PUSL1 PVALB PVALEF PVRIG PWP1 PWP2 PWWP2A PWWP3B PXDC1 PXDN
PXK PXMP2 PXMP4 PXN PXT1 PXYLP1 PYCARD PYCR1 PYDC1 PYGB PYGM PYGO1 PYGO2 PYHIN1 PYM1 QARS1 QDPR QKI QPCT QPCTL QRFPR QRICH1 QSER1 QSOX2 QTGAL
QTMAN QTRT1 R3HCC1 R3HCC1L R3HDM2 R3HDM4 R3HDML RAB10 RAB11A RAB11B RAB11FIP3 RAB11FIP4 RAB13 RAB17 RAB19 RAB1A RAB1B RAB20 RAB21 RAB23 RAB24 RAB25 RAB26 RAB27B RAB29
RAB2A RAB31 RAB36 RAB39B RAB3A RAB3C RAB3D RAB3GAP1 RAB3GAP2 RAB3IL1 RAB3IP RAB40C RAB44 RAB4B RAB5B RAB5C RAB6B RAB7A RAB7B RAB8B RABEP1 RABEP2 RABGAP1L RABGGTA RAC1
RAC2 RAC3 RACGAP1 RAD21 RAD23B RAD50 RAD51 RAD51B RAD52 RAD54B RAD54L2 RADIL RADX RAET1L RAF1 RAG1 RAI1 RALB RALGDS RALGPS1 RALGPS2 RALY RAMAC RAMP2 RAMP3
RAN RANBP10 RANBP17 RANBP2 RANBP3 RANBP6 RANBP9 RANGAP1 RAP1A RAP1B RAP1GAP RAP1GAP2 RAPGEF1 RAPGEF3 RAPGEF4 RAPGEF5 RAPGEF6 RAPH1 RAPSN RARB RASA1 RASA2 RASGEF1B RASGEF1C RASGRF1
RASGRP1 RASGRP2 RASGRP3 RASIP1 RASL10A RASL11B RASSF1 RASSF10 RASSF2 RASSF3 RASSF5 RASSF6 RASSF7 RASSF8 RASSF9 RAVER1 RAVER2 RAX RBAK RBBP5 RBBP7 RBBP8 RBBP8NL RBFOX1 RBFOX3
RBKS RBM12 RBM15B RBM17 RBM18 RBM20 RBM23 RBM28 RBM33 RBM39 RBM4 RBM41 RBM47 RBM48 RBM4B RBM6 RBMS1 RBMS3 RBP5 RBP7 RBPJ RBPMS RBPMS2 RBX1 RC3H1
RCAN1 RCAN3 RCC2 RCCD1 RCHY1 RCL1 RCN3 RCOR1 RCVRN RD3 RDH13 RDH14 RDH5 RDX REC114 REC8 REELD1 REEP1 REEP3 REEP4 REG4 REL RELA RELB RELCH
RELN RELT REM1 REM2 REN RENBP REP15 REPS2 RER1 RERE RERG RESF1 RESP18 REST RETNLB RETREG2 RETREG3 RETSAT REV1 REV3L REX1BD REXO2 REXO4 REXO5 RFC5
RFESD RFLNA RFNG RFPL2 RFT1 RFTN1 RFTN2 RFWD3 RFX1 RFX3 RFX4 RFX6 RFX7 RFXANK RFXAP RGL1 RGL2 RGL3 RGMB RGP1 RGS1 RGS10 RGS11 RGS12 RGS13
RGS14 RGS17 RGS19 RGS21 RGS22 RGS5 RGS6 RGS7BP RGS9BP RHBDD1 RHBDD3 RHBDF1 RHBDL1 RHBDL2 RHCG RHEB RHEBL1 RHO RHOA RHOBTB2 RHOBTB3 RHOC RHOD RHOG RHOH
RHOJ RHOT1 RHOT2 RHOU RHPN2 RIBC2 RIC3 RIC8A RIC8B RICTOR RIF1 RIIAD1 RILP RILPL2 RIMBP3C RIMKLA RIMS2 RIN1 RIN2 RIN3 RING1 RIOK3 RIPK1 RIPK2 RIPK4
RIPOR3 RIPPLY1 RIT1 RLBP1 RLN1 RLN2 RMC1 RMDN2 RMDN3 RMI2 RMND1 RMND5B RNASE10 RNASE8 RNASEH1 RNASEH2B RNASEH2C RNASET2 RND1 RND2 RNF103 RNF11 RNF113B RNF114 RNF115
RNF123 RNF128 RNF13 RNF130 RNF135 RNF139 RNF141 RNF144A RNF145 RNF146 RNF151 RNF166 RNF167 RNF169 RNF17 RNF175 RNF181 RNF182 RNF185 RNF186 RNF207 RNF208 RNF212 RNF212B RNF213
RNF214 RNF215 RNF223 RNF224 RNF227 RNF31 RNF32 RNF39 RNF40 RNF41 RNF43 RNF5 RNFT1 RNFT2 RNH1 RNLS RNMT RNPEP RNPEPL1 RNPS1 ROBO1 ROBO2 ROCK2 ROGDI ROM1
ROMO1 ROR1 RORA RORC ROS1 RP1 RP1L1 RPA1 RPA3 RPA4 RPAIN RPAP1 RPAP3 RPE65 RPEL1 RPGRIP1L RPH3A RPL10 RPL10A RPL11 RPL13 RPL13A RPL14 RPL15 RPL18
RPL22 RPL24 RPL26L1 RPL27 RPL27A RPL28 RPL29 RPL3 RPL31 RPL32 RPL35 RPL37 RPL37A RPL39L RPL3L RPL4 RPL41 RPL5 RPL6 RPL7A RPL9 RPLP0 RPLP2 RPN1 RPP14
RPP21 RPP25 RPP25L RPP38 RPP40 RPRD1A RPRD1B RPRD2 RPRML RPS11 RPS13 RPS18 RPS19BP1 RPS2 RPS21 RPS23 RPS24 RPS25 RPS26 RPS27 RPS28 RPS4X RPS6KA1 RPS6KA2 RPS6KA4
RPS6KA5 RPS6KB1 RPS6KC1 RPS6KL1 RPS7 RPS9 RPSA RPTN RPTOR RPUSD1 RPUSD2 RPUSD4 RRAGA RRAGB RRAGC RRAGD RRAS RRBP1 RREB1 RRH RRM2 RRM2B RRP15 RRP7A RRP9
RSBN1 RSBN1L RSF1 RSL1D1 RSPH1 RSPH14 RSPH3 RSPH6A RSPH9 RSPO1 RSPO2 RSPO3 RSRC1 RSRP1 RTEL1 RTF1 RTKN2 RTL10 RTN4RL1 RTN4RL2 RTP3 RTP5 RTRAF RTTN RUFY4
RUMY1 RUNDC1 RUNDC3B RUNX1 RUNX2 RUNX3 RUSC1 RUVBL1 RXFP2 RXFP3 RXFP4 RXRB RYBP RYK S100A10 S100A11 S1PR2 S1PR5 SAC3D1 SACK1C SACK1D SACK1E SACK1F SAG SALL3
SAMD10 SAMD11 SAMD12 SAMD3 SAMD4B SAMD5 SAMD7 SAMD8 SAMM50 SAPCD1 SAR1B SARDH SARM1 SARNP SARS1 SART1 SART3 SASH1 SAT2 SATB1 SAV1 SAXO1 SAYSD1 SBF1 SBF2
SBNO1 SBNO2 SBSPON SCAF1 SCAF8 SCAMP2 SCAMP3 SCAMP5 SCAPER SCARA3 SCARA5 SCARB1 SCARF1 SCARF2 SCD SCFD2 SCG2 SCG5 SCGB1C1 SCGB1D1 SCGB2A1 SCGB3A2 SCGN SCHIP1 SCMH1
SCML4 SCN10A SCN11A SCN1A SCN1B SCN2B SCN3A SCN4B SCN5A SCN7A SCN9A SCNM1 SCNN1A SCNN1B SCNN1D SCNN1G SCOC SCRG1 SCRN1 SCRN2 SCRT1 SCRT2 SCT SCUBE1 SCUBE2
SCX SCYGR1 SCYGR2 SCYGR3 SCYGR4 SCYGR6 SCYGR7 SCYGR8 SCYL1 SCYL2 SCYL3 SDC2 SDC3 SDCBP SDCCAG8 SDF2L1 SDF4 SDHAF2 SDHAF4 SDHB SDHC SDK1 SDR42E1 SEBOX SEC11A
SEC11C SEC14L1 SEC14L3 SEC14L4 SEC14L5 SEC14L6 SEC16A SEC16B SEC22A SEC22C SEC24C SEC31A SEC61A1 SEC61A2 SEC61B SEC61G SEC62 SEC63 SECISBP2L SEH1L SELE SELENOM SELENOO SELENOS SELENOW
SELL SELP SELPLG SEM1 SEMA3B SEMA3C SEMA3D SEMA3E SEMA3F SEMA3G SEMA4A SEMA4B SEMA4D SEMA5A SEMA6A SEMA6C SEMA6D SEMA7A SENP1 SENP3 SENP6 SENP7 SEPHS2 SEPTIN1 SEPTIN11
SEPTIN12 SEPTIN2 SEPTIN4 SEPTIN5 SEPTIN7 SEPTIN8 SERAC1 SERBP1 SERF2 SERGEF SERHL2 SERINC3 SERINC4 SERINC5 SERP2 SERPINA1 SERPINA10 SERPINA11 SERPINA12 SERPINA3 SERPINA4 SERPINA5 SERPINA6 SERPINA9 SERPINB1
SERPINB6 SERPINB9 SERPINC1 SERPINE1 SERPINF1 SERPINF2 SERPINH1 SERTAD1 SERTAD2 SERTAD3 SESN1 SET SETBP1 SETD1A SETD3 SETD4 SETD9 SETDB1 SETSIP SEZ6L2 SF1 SF3A1 SF3A2 SF3A3 SF3B1
SF3B3 SF3B4 SFI1 SFMBT1 SFRP2 SFRP4 SFSWAP SFTA2 SFTPB SFTPC SFTPD SFXN2 SFXN4 SGCB SGCD SGCZ SGF29 SGIP1 SGK3 SGSH SGSM1 SGSM2 SGSM3 SH2B1 SH2B3
SH2D1B SH2D2A SH2D3A SH2D4B SH2D6 SH3BP1 SH3BP2 SH3BP4 SH3BP5 SH3BP5L SH3GL1 SH3GL2 SH3GL3 SH3PXD2A SH3PXD2B SH3RF1 SH3TC2 SH3YL1 SHANK2 SHARPIN SHB SHBG SHC1 SHCBP1L SHD
SHE SHH SHISA4 SHISA7 SHISA8 SHISA9 SHKBP1 SHLD2 SHLD3 SHMT2 SHOC1 SHROOM2 SHROOM3 SHTN1 SIAH2 SIDT1 SIDT2 SIGIRR SIGLEC1 SIGLEC14 SIGLEC15 SIGLEC5 SIGLEC6 SIGMAR1 SIK2
SIK3 SIM1 SIM2 SIN3B SIPA1 SIPA1L3 SIRAL1 SIRAL2 SIRPA SIRPG SIRT1 SIRT3 SIRT4 SIRT7 SIVA1 SIX1 SIX2 SIX3 SIX4 SIX5 SIX6 SKA1 SKAP1 SKAP2 SKI
SKIDA1 SKIL SKOR1 SKP1 SLA SLAIN2 SLAMF6 SLBP SLC10A2 SLC10A3 SLC10A4 SLC10A5 SLC10A6 SLC10A7 SLC11A1 SLC12A3 SLC12A4 SLC12A5 SLC12A7 SLC12A9 SLC13A2 SLC13A3 SLC13A4 SLC14A1 SLC14A2
SLC15A1 SLC15A2 SLC15A3 SLC16A10 SLC16A3 SLC16A8 SLC16A9 SLC17A1 SLC17A2 SLC17A3 SLC17A4 SLC17A5 SLC17A8 SLC18A1 SLC18A3 SLC19A2 SLC19A3 SLC1A2 SLC1A4 SLC1A5 SLC20A1 SLC22A1 SLC22A11 SLC22A12 SLC22A17
SLC22A2 SLC22A23 SLC22A3 SLC22A31 SLC22A4 SLC22A5 SLC22A7 SLC23A1 SLC23A3 SLC24A2 SLC24A3 SLC24A4 SLC24A5 SLC25A10 SLC25A11 SLC25A13 SLC25A16 SLC25A19 SLC25A20 SLC25A21 SLC25A22 SLC25A24 SLC25A26 SLC25A28 SLC25A33
SLC25A34 SLC25A37 SLC25A38 SLC25A40 SLC25A42 SLC25A44 SLC25A45 SLC25A46 SLC26A1 SLC26A11 SLC26A3 SLC26A4 SLC26A5 SLC26A6 SLC26A8 SLC26A9 SLC27A5 SLC27A6 SLC28A1 SLC28A3 SLC29A1 SLC29A2 SLC29A3 SLC29A4 SLC2A10
SLC2A11 SLC2A12 SLC2A13 SLC2A14 SLC2A3 SLC2A4 SLC2A4RG SLC2A6 SLC2A9 SLC30A1 SLC30A10 SLC30A4 SLC30A8 SLC32A1 SLC33A1 SLC34A1 SLC34A3 SLC35A4 SLC35A5 SLC35B1 SLC35B2 SLC35B3 SLC35D1 SLC35E3 SLC35E4
SLC35F1 SLC35F3 SLC35F6 SLC35G2 SLC35G5 SLC35G6 SLC36A2 SLC36A3 SLC37A1 SLC37A2 SLC37A3 SLC38A10 SLC38A11 SLC38A3 SLC38A6 SLC39A1 SLC39A11 SLC39A12 SLC39A13 SLC39A5 SLC39A6 SLC39A7 SLC39A8 SLC40A1 SLC41A1
SLC43A1 SLC43A2 SLC43A3 SLC44A2 SLC44A3 SLC44A4 SLC45A1 SLC45A2 SLC45A3 SLC46A1 SLC47A1 SLC48A1 SLC4A10 SLC4A1AP SLC4A2 SLC4A7 SLC4A9 SLC50A1 SLC52A2 SLC52A3 SLC5A3 SLC5A4 SLC60A1 SLC60A2 SLC61A1
SLC67A1 SLC67A2 SLC68A1 SLC6A14 SLC6A15 SLC6A17 SLC6A18 SLC6A19 SLC6A20 SLC6A3 SLC6A6 SLC6A7 SLC7A10 SLC7A14 SLC7A3 SLC7A4 SLC7A5 SLC7A7 SLC8A1 SLC8A2 SLC8A3 SLC9A2 SLC9A3 SLC9A4 SLC9A5
SLC9A8 SLC9B1 SLC9B2 SLC9C1 SLCO1A2 SLCO1B1 SLCO1C1 SLCO2A1 SLCO3A1 SLCO4A1 SLCO4C1 SLCO6A1 SLFNL1 SLIT3 SLITRK3 SLK SLMAP SLU7 SLURP1 SLURP2 SLX1A SMAD2 SMAD3 SMAD4 SMAD5
SMAD6 SMAD7 SMAD9 SMAP1 SMARCA2 SMARCA4 SMARCAD1 SMARCAL1 SMARCB1 SMARCC2 SMARCD1 SMARCD3 SMARCE1 SMC1B SMC2 SMCHD1 SMCO1 SMCO3 SMCP SMCR8 SMG1 SMG5 SMG6 SMG7 SMG9
SMIM13 SMIM14 SMIM18 SMIM20 SMIM21 SMIM22 SMIM23 SMIM24 SMIM29 SMIM3 SMIM30 SMIM32 SMIM33 SMIM7 SMKR1 SMNDC1 SMO SMOC1 SMPD1 SMPDL3A SMR3A SMTN SMTNL1 SMTNL2 SMUG1
SMURF1 SMYD2 SMYD3 SMYD4 SNAI1 SNAI3 SNAP29 SNAP47 SNAPC3 SNAPC4 SNAPC5 SNCAIP SND1 SNED1 SNF8 SNIP1 SNN SNORC SNRK SNRNP25 SNRNP27 SNRNP48 SNRPA SNRPA1 SNRPC
SNRPD2 SNRPD3 SNRPE SNRPF SNTA1 SNTB1 SNTG2 SNX11 SNX13 SNX15 SNX16 SNX17 SNX2 SNX20 SNX21 SNX24 SNX25 SNX27 SNX29 SNX31 SNX32 SNX5 SNX6 SOAT1 SOBP
SOCS1 SOCS6 SOFU1 SOHLH1 SOHLH2 SON SORBS1 SORBS2 SORCS2 SORCS3 SORL1 SORT1 SOS2 SOST SOWAHA SOWAHB SOX10 SOX13 SOX14 SOX15 SOX17 SOX18 SOX30 SOX4 SOX5
SOX6 SOX7 SOX8 SOX9 SP1 SP110 SP140 SP140L SP2 SP3 SP4 SP6 SP7 SP8 SPACA4 SPACA6 SPAG4 SPAG7 SPAG8 SPANXN5 SPAST SPATA13 SPATA16 SPATA18 SPATA2
SPATA24 SPATA25 SPATA2L SPATA32 SPATA33 SPATA9 SPATC1 SPATC1L SPATS1 SPATS2 SPATS2L SPC24 SPCS1 SPCS3 SPDEF SPDL1 SPDYA SPDYC SPDYE1 SPDYE3 SPDYE5 SPECC1 SPECC1L SPEF1 SPEF2
SPEG SPEM1 SPEM2 SPEM3 SPEN SPESP1 SPG7 SPHK2 SPHKAP SPI1 SPIB SPICE1 SPINK1 SPINK2 SPINK4 SPINK9 SPINT2 SPIRE2 SPNS2 SPOCD1 SPOCK1 SPOCK2 SPON1 SPOUT1 SPP1
SPPL2B SPPL2C SPPL3 SPRED2 SPRY1 SPRY2 SPRY4 SPSB1 SPSB2 SPTAN1 SPTBN1 SPTBN2 SPTBN4 SPTSSA SPZ1 SQOR SRA1 SRARP SRBD1 SRCAP SRCIN1 SRD5A2 SRD5A3 SREBF1 SREBF2
SREK1IP1 SRFBP1 SRGAP2 SRL SRM SRMS SRP14 SRP19 SRP54 SRP68 SRPK2 SRPRA SRR SRRT SRSF3 SS18 SS18L2 SSBP3 SSBP4 SSH2 SSMEM1 SSNA1 SSPN SSR1 SSR2
SSR3 SSRP1 SSTR3 SSTR4 SSX2B ST18 ST3GAL1 ST3GAL4 ST3GAL6 ST6GAL1 ST6GALNAC4 ST6GALNAC6 ST7 ST7L ST8SIA5 STAB1 STAB2 STAC STAC3 STAG1 STAG3 STAM2 STAMBPL1 STAP2 STAR
STARD10 STARD13 STARD3 STARD3NL STARD4 STARD5 STARD6 STAT1 STAT2 STAT3 STAT4 STAT5A STAT5B STAT6 STC2 STEAP1B STH STIL STIM1 STIMATE STING1 STIP1 STK10 STK11 STK24
STK25 STK32B STK33 STK35 STK38 STK38L STK39 STKLD1 STMN3 STMN4 STMND1 STMP1 STN1 STOML1 STOX2 STPG1 STPG3 STRA6 STRA8 STRADB STRIP1 STRIP2 STRN STRN3 STRN4
STT3B STUB1 STUM STX10 STX18 STX1A STX1B STX2 STX4 STX6 STX8 STXBP1 STXBP4 STXBP5 STXBP6 STYK1 STYX SUB1 SUCLA2 SUCNR1 SUCO SUFU SUGCT SUGP1 SUGP2
SULF1 SULT1A1 SULT1A2 SULT1A3 SULT1B1 SULT1E1 SULT2A1 SULT2B1 SULT4A1 SUMF1 SUMF2 SUMO2 SUMO4 SUN1 SUN2 SUN5 SUOX SUPT3H SUPT4H1 SUPT7L SURF1 SURF2 SURF4 SURF6 SUSD1
SUSD2 SV2A SV2B SVEP1 SVIL SWAP70 SWSAP1 SYAP1 SYCE3 SYCN SYF2 SYMPK SYN2 SYN3 SYNDIG1L SYNE1 SYNE2 SYNE3 SYNGAP1 SYNGR1 SYNGR3 SYNJ2 SYNJ2BP SYNM SYNPO2L
SYNRG SYPL1 SYT1 SYT10 SYT11 SYT12 SYT13 SYT14 SYT2 SYT7 SYT8 SYT9 SYTL1 SYTL3 SYVN1 SZT2 TAB1 TAB2 TAB3 TAC3 TAC4 TACC1 TACC2 TACC3 TACR2
TACSTD2 TAF11 TAF1A TAF1B TAF2 TAF3 TAF4 TAF6 TAF8 TAFA3 TAFA5 TAGAP TAGLN TAL1 TAL2 TALDO1 TAMM41 TANC1 TANC2 TANGO6 TANK TAOK1 TAOK2 TAP1 TAP2
TAPBP TAPBPL TAPT1 TARDBP TARM1 TARS2 TAS1R1 TAS1R2 TAS1R3 TAS2R1 TAS2R38 TAS2R5 TAS2R7 TAS2R8 TAS2R9 TASOR TASOR2 TASP1 TAT TATDN1 TAX1BP1 TBC1D1 TBC1D10A TBC1D10B TBC1D12
TBC1D13 TBC1D21 TBC1D22B TBC1D24 TBC1D32 TBC1D3F TBC1D5 TBC1D8 TBC1D8B TBC1D9 TBCA TBCK TBKBP1 TBL2 TBL3 TBPL1 TBPL2 TBX1 TBX15 TBX18 TBX2 TBX20 TBX21 TBX3 TBX4
TBX5 TBX6 TBXA2R TBXAS1 TC2N TCAP TCEA2 TCEANC2 TCERG1L TCF12 TCF19 TCF21 TCF24 TCF25 TCF3 TCF4 TCF7 TCF7L1 TCF7L2 TCHH TCHHL1 TCN2 TCP1 TCP11 TCP11L1
TCP11L2 TCTA TCTN3 TDP1 TDRD10 TDRD15 TDRD7 TDRKH TEAD1 TEAD3 TEC TECPR1 TECR TECTB TEDC2 TEF TEFM TEKT2 TEKT5 TELO2 TEN1 TENM4 TENT4B TENT5A TEP1
TEPSIN TERF1 TERT TES TESC TESK2 TESMIN TESPA1 TET1 TET2 TEX11 TEX14 TEX15 TEX2 TEX26 TEX261 TEX28 TEX38 TEX47 TEX48 TEX55 TEX9 TFAM TFAP2A TFAP2B
TFAP2D TFAP4 TFCP2L1 TFDP2 TFEB TFEC TFF1 TFF2 TFF3 TFG TFPT TFR2 TFRC TG TGFA TGFB1 TGFB2 TGFB3 TGFBR1 TGFBR2 TGFBR3 TGM1 TGM2 TGM3 TGM4
TGM6 TGOLN2 TH THADA THAP11 THAP2 THAP3 THAP4 THAP6 THAP7 THAP9 THBD THBS1 THBS3 THEM4 THEM5 THEM6 THEMIS THNSL2 THRA THRAP3 THRB THSD4 THSD7A THTPA
THUMPD1 THUMPD2 TIAL1 TICAM1 TIE1 TIGAR TIGD2 TIGD7 TIMD4 TIMELESS TIMM10 TIMM13 TIMM17A TIMM22 TIMM23 TIMM29 TIMM9 TIMMDC1 TIMP2 TIMP3 TIMP4 TINAG TINF2 TIPARP TIPE1
TIPE2 TIPIN TJAP1 TKT TKTL1 TLCD2 TLCD3A TLCD3B TLCD5 TLE2 TLE3 TLE4 TLE6 TLK2 TLL1 TLN1 TLNRD1 TLR1 TLR10 TLR2 TLR3 TLR6 TLR9 TLX1 TLX3
TM2D1 TM4SF20 TM4SF4 TM4SF5 TM6SF1 TM6SF2 TM7SF2 TM7SF3 TM9SF1 TM9SF2 TM9SF4 TMBIM1 TMC1 TMC3 TMC4 TMC7 TMCC1 TMCC2 TMCO1 TMCO4 TMCO5A TMCO6 TMED1 TMED10 TMEM102
TMEM106B TMEM106C TMEM108 TMEM109 TMEM114 TMEM115 TMEM116 TMEM119 TMEM123 TMEM125 TMEM129 TMEM131 TMEM132A TMEM135 TMEM140 TMEM145 TMEM150A TMEM150B TMEM151A TMEM151B TMEM156 TMEM161A TMEM163 TMEM165 TMEM169
TMEM17 TMEM170A TMEM171 TMEM174 TMEM175 TMEM176A TMEM176B TMEM177 TMEM178A TMEM18 TMEM181 TMEM182 TMEM183A TMEM184B TMEM187 TMEM190 TMEM191C TMEM192 TMEM201 TMEM203 TMEM204 TMEM205 TMEM208 TMEM209 TMEM210
TMEM212 TMEM213 TMEM215 TMEM217 TMEM218 TMEM219 TMEM220 TMEM221 TMEM222 TMEM229A TMEM231 TMEM232 TMEM233 TMEM236 TMEM238 TMEM244 TMEM245 TMEM25 TMEM250 TMEM253 TMEM254 TMEM256 TMEM258 TMEM259 TMEM263
TMEM265 TMEM266 TMEM267 TMEM270 TMEM273 TMEM278 TMEM38A TMEM38B TMEM39A TMEM40 TMEM42 TMEM43 TMEM50B TMEM52 TMEM59 TMEM59L TMEM60 TMEM61 TMEM63B TMEM63C TMEM69 TMEM71 TMEM74 TMEM79 TMEM80
TMEM81 TMEM82 TMEM87B TMEM88 TMEM89 TMEM8B TMEM9 TMEM91 TMEM94 TMEM95 TMEM97 TMEM9B TMIE TMIGD2 TMOD1 TMOD4 TMPPE TMPRSS11F TMPRSS12 TMPRSS2 TMPRSS3 TMPRSS4 TMPRSS5 TMPRSS6 TMPRSS9
TMUB1 TNC TNF TNFAIP1 TNFAIP2 TNFAIP3 TNFAIP6 TNFAIP8 TNFRSF10A TNFRSF10B TNFRSF10C TNFRSF10D TNFRSF11A TNFRSF11B TNFRSF13B TNFRSF13C TNFRSF14 TNFRSF17 TNFRSF19 TNFRSF1A TNFRSF1B TNFRSF4 TNFRSF6B TNFRSF8 TNFRSF9
TNFSF10 TNFSF11 TNFSF12 TNFSF13 TNFSF13B TNFSF14 TNFSF15 TNFSF18 TNFSF4 TNFSF8 TNIK TNIP1 TNIP2 TNK1 TNKS TNN TNNC1 TNNC2 TNNI2 TNNT3 TNP1 TNP2 TNPO1 TNPO2 TNPO3
TNR TNRC18 TNRC6B TNS1 TNS2 TNS3 TNXB TOB2 TOE1 TOGARAM2 TOLLIP TOM1 TOM1L1 TOM1L2 TOMM20L TOMM22 TOMM40 TOMM40L TOMM6 TOMM7 TOP1 TOP2B TOP3A TOPORS TOR1A
TOR1AIP1 TOR1AIP2 TOR1B TOR3A TOR4A TOX2 TOX3 TP53 TP53AIP1 TP53I11 TP53I13 TP53INP1 TP53INP2 TP53RK TP63 TPCN2 TPD52 TPD52L2 TPGS2 TPI1 TPK1 TPM2 TPMT TPO TPPP
TPPP3 TPRG1 TPRN TPRX1 TPX2 TRA2B TRABD TRAF1 TRAF3 TRAF3IP2 TRAF3IP3 TRAF6 TRAF7 TRAFD1 TRAIP TRAK1 TRAK2 TRAM1 TRAM2 TRANK1 TRAPPC1 TRAPPC10 TRAPPC11 TRAPPC13 TRAPPC2B
TRAPPC2L TRAPPC3 TRAPPC3L TRAPPC4 TRAPPC6A TRARG1 TRAT1 TREH TREM2 TREML1 TREML2 TREML4 TRHR TRIB1 TRIB2 TRIL TRIM10 TRIM14 TRIM15 TRIM22 TRIM23 TRIM25 TRIM26 TRIM27 TRIM28
TRIM31 TRIM32 TRIM34 TRIM35 TRIM36 TRIM38 TRIM39 TRIM4 TRIM40 TRIM46 TRIM47 TRIM48 TRIM49 TRIM49B TRIM5 TRIM56 TRIM59 TRIM6 TRIM60 TRIM61 TRIM62 TRIM64B TRIM64C TRIM65 TRIM66
TRIM71 TRIM72 TRIM73 TRIM77 TRIM8 TRIML2 TRIO TRIOBP TRIP10 TRIP11 TRIP6 TRIR TRMO TRMT1 TRMT10A TRMT11 TRMT112 TRMT44 TRMT6 TRMT61A TRMT61B TROAP TRPA1 TRPC3 TRPC4AP
TRPC6 TRPC7 TRPM1 TRPM2 TRPM3 TRPM5 TRPM6 TRPM7 TRPS1 TRPT1 TRPV5 TRPV6 TSBP1 TSC2 TSC22D2 TSC22D4 TSEN15 TSEN2 TSEN34 TSEN54 TSGA10IP TSGA13 TSHB TSHR TSHZ1
TSHZ2 TSHZ3 TSKS TSKU TSLIG3A TSLIG3B TSLP TSNAXIP1 TSPAN10 TSPAN11 TSPAN13 TSPAN14 TSPAN15 TSPAN16 TSPAN18 TSPAN2 TSPAN3 TSPAN32 TSPAN33 TSPAN4 TSPAN8 TSPEAR TSPO TSPO2 TSPOAP1
TSPYL5 TSR1 TSR2 TSSC4 TSSK1B TSSK4 TSSK6 TST TSTD2 TTBK1 TTC1 TTC13 TTC21B TTC22 TTC23 TTC27 TTC28 TTC29 TTC33 TTC34 TTC36 TTC39A TTC39B TTC39C TTC4
TTC9 TTLL1 TTLL11 TTLL12 TTLL5 TTLL6 TTLL8 TTN TTPAL TTYH1 TTYH3 TUB TUBA1A TUBA1C TUBA3C TUBA8 TUBB TUBB3 TUBB4B TUBD1 TUBG1 TUBG2 TUBGCP6 TUFM TULP1
TULP4 TUSC2 TUT1 TVP23A TWF2 TWIST1 TWIST2 TXK TXLNG TXN TXNDC11 TXNDC5 TXNDC8 TXNL4B TXNRD2 TYK2 TYMP TYMS TYR TYRO3 TYROBP TYRP1 TYW2 TZMP1 UAP1
UBA52 UBA7 UBAC2 UBAP1 UBAP2 UBAP2L UBASH3A UBASH3B UBC UBD UBE2D1 UBE2D2 UBE2D3 UBE2E1 UBE2E2 UBE2E3 UBE2H UBE2J1 UBE2J2 UBE2L3 UBE2L6 UBE2M UBE2Q1 UBE2Q2 UBE2R2
UBE2S UBE2T UBE2U UBE2Z UBE3A UBE3B UBE3D UBE4B UBL4A UBL4B UBL7 UBLCP1 UBN1 UBQLN4 UBTD2 UBXN1 UBXN2B UBXN8 UCHL3 UCK1 UCK2 UCKL1 UCN2 UFC1 UFL1
UFSP1 UFSP2 UGDH UGT1A1 UGT1A10 UGT1A4 UGT1A6 UGT1A7 UGT1A8 UGT1A9 UGT2A1 UGT3A1 UGT3A2 UGT8 UHMK1 UHRF1 UHRF2 UIMC1 ULBP1 ULBP2 ULBP3 ULK3 ULK4 UMAD1 UMOD
UMPS UNC119B UNC13A UNC13C UNC13D UNC45A UNC5A UNC5B UNC5C UNC5CL UNC79 UNCX UNG UNK UPB1 UPF3A UPK1B UPK2 UPK3A UQCC1 UQCC2 UQCC3 UQCR10 UQCR11 UQCRB
UQCRC1 UQCRHL URAD USB1 USE1 USF2 USF3 USH2A USHBP1 USP10 USP18 USP19 USP20 USP21 USP24 USP28 USP29 USP3 USP33 USP34 USP35 USP36 USP39 USP4 USP40
USP44 USP47 USP49 USP5 USP50 USP54 USP6NL USP8 UST UTP11 UTP14C UTP15 UTP18 UTP23 UTP25 UTP6 UTS2 UXS1 VAC14 VAMP1 VAMP3 VAMP4 VAMP5 VAMP8 VANGL1
VANGL2 VAPA VARS1 VARS2 VASN VAT1 VAT1L VAV1 VAV2 VAV3 VAX1 VAX2 VBP1 VCAM1 VCAN VCL VCPKMT VDAC1 VEGFB VEGFC VEZT VGLL1 VGLL3 VGLL4 VHLL
VIL1 VIPR1 VIPR2 VIRMA VKORC1 VMA12 VMAC VMO1 VMP1 VN1R1 VPREB3 VPS11 VPS13B VPS13D VPS33A VPS33B VPS35L VPS37A VPS37B VPS37C VPS37D VPS41 VPS45 VPS4B VPS51
VPS52 VPS53 VPS72 VPS9D1 VRK2 VSIR VSTM2A VSTM4 VTA1 VTI1A VTN VWA1 VWA5B1 VWA7 VWA8 VWC2 VWDE VWF WAC WARS2 WASF2 WASF3 WASHC3 WBP11 WBP1L
WBP2 WBP4 WDFY4 WDPCP WDR1 WDR11 WDR12 WDR18 WDR24 WDR36 WDR38 WDR43 WDR46 WDR53 WDR59 WDR5B WDR6 WDR64 WDR70 WDR72 WDR73 WDR75 WDR76 WDR81 WDR82
WDR83 WDR83OS WDR87 WDR88 WDR90 WDR91 WDR93 WDR97 WDSUB1 WDTC1 WEE2 WFIKKN1 WHR1 WHRN WIF1 WIPF1 WIPF3 WIPI1 WIPI2 WLS WNK1 WNK2 WNK3 WNT1 WNT10A
WNT10B WNT16 WNT2 WNT2B WNT3 WNT3A WNT4 WNT5A WNT6 WNT7B WNT8A WNT9B WRAP53 WRN WSCD1 WT1 WTAP WWOX WWP2 WWTR1 XAGE3 XAGE5 XBP1 XCL1 XCL2
XCR1 XDH XIRP1 XIRP2 XKR5 XKR6 XKR9 XPA XPC XPO1 XPO7 XPR1 XRCC2 XRCC3 XRCC5 XRRA1 XTBD1 XXYLT1 YAP1 YARS2 YBEY YBX2 YBX3 YDJC YEATS2
YEATS4 YES1 YIF1A YIF1B YIPF2 YIPF7 YJEFN3 YJU2 YKT6 YLPM1 YOD1 YPEL1 YPEL3 YPEL5 YRDC YTHDC2 YTHDF3 YWHAE ZACN ZAN ZAR1L ZBED11 ZBED4 ZBED5 ZBED6
ZBP1 ZBTB1 ZBTB10 ZBTB11 ZBTB12 ZBTB14 ZBTB16 ZBTB17 ZBTB20 ZBTB22 ZBTB25 ZBTB34 ZBTB35 ZBTB37 ZBTB38 ZBTB39 ZBTB4 ZBTB40 ZBTB42 ZBTB43 ZBTB44 ZBTB45 ZBTB46 ZBTB48 ZBTB7A
ZBTB7B ZBTB7C ZC2HC1A ZC2HC1C ZC3H10 ZC3H11A ZC3H12C ZC3H12D ZC3H15 ZC3H18 ZC3H6 ZC3H7A ZC3H8 ZC3HC1 ZCCHC10 ZCCHC14 ZCCHC24 ZCRB1 ZCWPW1 ZDHHC1 ZDHHC11B ZDHHC12 ZDHHC2 ZDHHC20 ZDHHC22
ZDHHC3 ZDHHC4 ZDHHC6 ZDHHC7 ZEB1 ZEB2 ZER1 ZFAND1 ZFAND2A ZFAND2B ZFAND3 ZFAND4 ZFAT ZFC3H1 ZFHX3 ZFP1 ZFP36L1 ZFP36L2 ZFP42 ZFP57 ZFP64 ZFP90 ZFP91 ZFPL1 ZFPM1
ZFPM2 ZFYVE1 ZFYVE16 ZFYVE21 ZGLP1 ZGPAT ZHX3 ZIM3 ZKSCAN1 ZKSCAN3 ZKSCAN4 ZKSCAN8 ZMAT5 ZMIZ1 ZMYM2 ZMYM3 ZMYM4 ZMYND10 ZMYND12 ZMYND8 ZNF10 ZNF100 ZNF101 ZNF107 ZNF12
ZNF140 ZNF154 ZNF165 ZNF17 ZNF175 ZNF184 ZNF19 ZNF200 ZNF208 ZNF211 ZNF212 ZNF217 ZNF219 ZNF236 ZNF254 ZNF257 ZNF263 ZNF264 ZNF268 ZNF276 ZNF280A ZNF280B ZNF280D ZNF281 ZNF282
ZNF283 ZNF292 ZNF3 ZNF300 ZNF304 ZNF311 ZNF316 ZNF318 ZNF319 ZNF322 ZNF324 ZNF335 ZNF341 ZNF345 ZNF346 ZNF362 ZNF365 ZNF366 ZNF384 ZNF385B ZNF385C ZNF391 ZNF398 ZNF404 ZNF408
ZNF414 ZNF419 ZNF420 ZNF423 ZNF429 ZNF43 ZNF438 ZNF440 ZNF441 ZNF446 ZNF451 ZNF460 ZNF462 ZNF469 ZNF474 ZNF479 ZNF48 ZNF490 ZNF491 ZNF507 ZNF512 ZNF513 ZNF516 ZNF526 ZNF532
ZNF541 ZNF543 ZNF547 ZNF548 ZNF551 ZNF552 ZNF554 ZNF555 ZNF556 ZNF557 ZNF564 ZNF568 ZNF57 ZNF573 ZNF577 ZNF582 ZNF583 ZNF586 ZNF587B ZNF589 ZNF592 ZNF596 ZNF598 ZNF609 ZNF618
ZNF619 ZNF620 ZNF621 ZNF629 ZNF638 ZNF646 ZNF648 ZNF649 ZNF652 ZNF653 ZNF662 ZNF664 ZNF668 ZNF671 ZNF672 ZNF676 ZNF678 ZNF680 ZNF688 ZNF689 ZNF692 ZNF697 ZNF70 ZNF726 ZNF728
ZNF730 ZNF74 ZNF746 ZNF747 ZNF749 ZNF75A ZNF764 ZNF768 ZNF77 ZNF771 ZNF772 ZNF774 ZNF776 ZNF777 ZNF778 ZNF783 ZNF791 ZNF804B ZNF805 ZNF821 ZNF823 ZNF827 ZNF829 ZNF831 ZNF843
ZNF853 ZNF891 ZNF92 ZNHIT2 ZNHIT3 ZNRD2 ZNRF1 ZNRF3 ZPBP ZPBP2 ZPR1 ZRANB1 ZRANB3 ZSCAN12 ZSCAN16 ZSCAN2 ZSCAN20 ZSCAN21 ZSCAN23 ZSCAN26 ZSCAN31 ZSCAN4 ZSCAN5A ZSCAN5C ZSCAN9
ZSWIM1 ZSWIM3 ZSWIM4 ZSWIM5 ZSWIM8 ZW10 ZWILCH ZXDA ZXDC ZYG11A ZYG11B ZZEF1
